SHC1 events in EGFR signaling
Homo sapiens, miEAA, miRPathDB Reactome mature

microRNAs (24):
- hsa-miR-200a-3p
- hsa-miR-429
- hsa-miR-543
- hsa-miR-146a-5p
- hsa-miR-27a-3p
- hsa-miR-4632-3p
- hsa-miR-124-3p
- hsa-miR-152-3p
- hsa-miR-27b-3p
- hsa-miR-30a-3p
- hsa-miR-433-3p
- hsa-miR-30d-3p
- hsa-miR-143-3p
- hsa-miR-3143
- hsa-let-7a-5p
- hsa-miR-365a-3p
- hsa-miR-145-5p
- hsa-miR-139-5p
- hsa-miR-181a-5p
- hsa-miR-376c-3p
- hsa-miR-18a-3p
- hsa-miR-200c-3p
- hsa-miR-30e-3p
- hsa-miR-200b-3p
